Compound: DESLANOSIDE
Species: Homo sapiens
Database: DGIdb

Targets (9):
- ATP1B2 (ATPase Na+/K+ transporting subunit beta 2): inhibitor; ChEMBL
- ATP1B3 (ATPase Na+/K+ transporting subunit beta 3): inhibitor; ChEMBL
- ATP1A3 (ATPase Na+/K+ transporting subunit alpha 3): inhibitor; ChEMBL
- ATP1B1 (ATPase Na+/K+ transporting subunit beta 1): inhibitor; ChEMBL
- FXYD2 (FXYD domain containing ion transport regulator 2): inhibitor; ChEMBL
- ATP1A2 (ATPase Na+/K+ transporting subunit alpha 2): inhibitor; ChEMBL
- AR (androgen receptor): DTC
- ATP1A4 (ATPase Na+/K+ transporting subunit alpha 4): inhibitor; ChEMBL
- ATP1A1 (ATPase Na+/K+ transporting subunit alpha 1): inhibitor; ChEMBL, GuideToPharmacology, TEND, TTD, TdgClinicalTrial
